Cell type: Inh L1-2 VIP PTGER3, allen brain
Species: Homo sapiens
Database: Human Reference Atlas ASCT+B tables
Located in: Primary motor cortex
Organ: allen brain
References: Bakken, Trygve E et al. 2021. “Comparative Cellular Analysis of Motor Cortex in Human, Marmoset and Mouse.” Nature 598 (7879): 111–19. https://doi.org/10.1038/s41586-021-03465-8.; https://doi.org/10.1038/s41586-021-03465-8

Gene markers (3):
KCNH8, PARD3B, SYT10
